Bosutinib
Homo sapiens, DSigDB

Evidence: kinase inhibitor profiling, MRC panel

Targets (27):
- EPHB2 (EPH receptor B2): 1.0% of control activity at 0.10uM; 0.0% of control activity at 1.00uM
- DDR2 (discoidin domain receptor tyrosine kinase 2): 2.0% of control activity at 1.00uM
- CSK (C-terminal Src kinase): 4.0% of control activity at 1.00uM
- MAP3K7 (mitogen-activated protein kinase kinase kinase 7): 5.0% of control activity at 1.00uM
- ERBB4 (erb-b2 receptor tyrosine kinase 4): 9.0% of control activity at 0.10uM; 1.0% of control activity at 1.00uM
- ABL1 (ABL proto-oncogene 1, non-receptor tyrosine kinase): 1.0% of control activity at 0.10uM; 0.0% of control activity at 1.00uM
- EPHB3 (EPH receptor B3): 1.0% of control activity at 1.00uM
- MAP4K5 (mitogen-activated protein kinase kinase kinase kinase 5): 0.0% of control activity at 0.10uM; 1.0% of control activity at 1.00uM
- LCK (LCK proto-oncogene, Src family tyrosine kinase): 1.0% of control activity at 0.10uM; 1.0% of control activity at 1.00uM
- EPHB4 (EPH receptor B4): 10.0% of control activity at 0.10uM; 2.0% of control activity at 1.00uM
- PHKA2 (phosphorylase kinase regulatory subunit alpha 2): 12.0% of control activity at 1.00uM
- STK26 (serine/threonine kinase 26): 7.0% of control activity at 1.00uM
- BTK (Bruton tyrosine kinase): 1.0% of control activity at 0.10uM; 1.0% of control activity at 1.00uM
- CHEK2 (checkpoint kinase 2): 10.0% of control activity at 1.00uM
- IKBKE (inhibitor of nuclear factor kappa B kinase subunit epsilon): 6.0% of control activity at 1.00uM
- SIK3 (SIK family kinase 3): 9.0% of control activity at 0.10uM; 2.0% of control activity at 1.00uM
- MAP4K2 (mitogen-activated protein kinase kinase kinase kinase 2): 9.0% of control activity at 0.10uM; 4.0% of control activity at 1.00uM
- NTRK1 (neurotrophic receptor tyrosine kinase 1): 7.0% of control activity at 1.00uM
- EPHA4 (EPH receptor A4): 3.0% of control activity at 0.10uM; 1.0% of control activity at 1.00uM
- SRC (SRC proto-oncogene, non-receptor tyrosine kinase): 1.0% of control activity at 0.10uM; 1.0% of control activity at 1.00uM
- EPHA2 (EPH receptor A2): 4.0% of control activity at 0.10uM; 1.0% of control activity at 1.00uM
- SIK2 (salt inducible kinase 2): 8.0% of control activity at 0.10uM; 3.0% of control activity at 1.00uM
- MINK1 (misshapen like kinase 1): 5.0% of control activity at 0.10uM; 1.0% of control activity at 1.00uM
- YES1 (YES proto-oncogene 1, Src family tyrosine kinase): 2.0% of control activity at 0.10uM; 1.0% of control activity at 1.00uM
- MAP4K3 (mitogen-activated protein kinase kinase kinase kinase 3): 3.0% of control activity at 0.10uM; 1.0% of control activity at 1.00uM
- EPHB1 (EPH receptor B1): 12.0% of control activity at 0.10uM; 0.0% of control activity at 1.00uM
- MAP3K11 (mitogen-activated protein kinase kinase kinase 11): 8.0% of control activity at 1.00uM
